protein acetylation
Homo sapiens, Gene Ontology annotations

The addition of an acetyl group to a protein amino acid. An acetyl group is CH3CO-, derived from acetic [ethanoic] acid.

Identifier: GO:0006473
Synonyms: protein amino acid acetylation
Parent terms: is a protein acylation
Child terms with annotated genes: N-terminal protein amino acid acetylation (6); internal protein amino acid acetylation (9); peptidyl-lysine acetylation (10); post-translational protein acetylation (3)
Aspect: biological process
Evidence codes: IDA direct assay; ISS sequence or structural similarity; TAS traceable author statement

Genes annotated directly (10):
- KAT2B (lysine acetyltransferase 2B): involved in, IDA PMID:26867678; TAS PMID:8684459
- ING5 (inhibitor of growth family member 5): involved in, IDA PMID:12750254
- EP300 (EP300 lysine acetyltransferase): involved in, IDA PMID:21030595
- SPHK1 (sphingosine kinase 1): involved in, ISS
- NAA80 (N-alpha-acetyltransferase 80, NatH catalytic subunit): involved in, IDA PMID:10644992
- FOXO1 (forkhead box O1): involved in, ISS PMID:22510882
- GTF2B (general transcription factor IIB): involved in, IDA PMID:12931194
- ING4 (inhibitor of growth family member 4): involved in, IDA PMID:12750254
- NAT10 (N-acetyltransferase 10): involved in, IDA PMID:31722219
- CLOCK (clock circadian regulator): involved in, IDA PMID:28985504

Further genes annotated to more specific terms (16):
AANAT, ATAT1, BAG6, DSCC1, ESCO1, ESCO2, HAT1, KAT2A, KAT7, NAA11, NAA20, NAA50, NAA60, NAT8, NAT8B, SIRT1
